Disease: primary autosomal recessive microcephaly 7
Species: Rattus norvegicus
Database: Alliance of Genome Resources disease annotations
Description: A primary autosomal recessive microcephaly that has material basis in homozygous or compound heterozygous mutation in the STIL gene on chromosome 1p33.
Identifier: DOID:0070278
Synonyms: MCPH7; STIL-related condition
Parent terms: is a autosomal recessive primary microcephaly
Evidence codes: IEA electronic annotation

Associated genes (1):
- Stil (STIL, centriolar assembly protein): implicated via orthology, IEA based on STIL (Hsa)
